Pathway: Capecitabine Metabolism Pathway
Species: Homo sapiens
Database: SMPDB, Enrichment Map gene sets
Identifier: SMP0000607

Genes (5):
- SLC28A1 (solute carrier family 28 member 1)
- TYMP (thymidine phosphorylase)
- CES1 (carboxylesterase 1)
- CDA (cytidine deaminase)
- TYMS (thymidylate synthetase)
